Phenotype: biflagellated sperm
Species: Mus musculus
Database: Mouse Genome Informatics, Mammalian Phenotype annotations of single-gene genotypes
Description: presence of two flagella per sperm cell
Identifier: MP:0031410
Synonyms: bi-flagellate sperm; bi-flagellated sperm; biflagellate sperm; double sperm tails; double-tailed sperm; duplicate sperm tails
Parent terms: is a multiflagellated sperm

Genes whose perturbation gives this phenotype (3):
- Neurl1a (neuralized E3 ubiquitin protein ligase 1A): Neurl1a<tm1Led>/Neurl1a<tm1Led> PMID:11585928
- Pla2g3 (phospholipase A2, group III): Pla2g3<tm1Murm>/Pla2g3<tm1Murm> PMID:20424323
- Baz1a (bromodomain adjacent to zinc finger domain 1A): Baz1a<tm1.1Sky>/Baz1a<tm1.1Sky> PMID:24244200
